# decreased circulating anti-Mullerian hormone level

Organism: Rattus norvegicus
Source: Rat Genome Database, Mammalian Phenotype annotations

reduction in the concentration in the blood of the heterodimeric glycoprotein hormone that plays an essential role in sex determination in early embryonic development

Genes whose perturbation gives this phenotype (1):
- Ahr (aryl hydrocarbon receptor): PMID:34256052

Identifier: MP:0014515
Synonyms: reduced circulating AMH concentration
Parent terms: is a decreased circulating hormone level; is a abnormal circulating anti-Mullerian hormone level
